glutaricadicuria
Mus musculus, Mouse Genome Informatics, Mammalian Phenotype annotations of single-gene genotypes

an accumulation of an intermediate of tryptophan catabolism in the urine

Identifier: MP:0002931
Synonyms: glutaric aciduria
Parent terms: is a dicarboxylic aciduria

Genes whose perturbation gives this phenotype (2):
- Gcdh (glutaryl-Coenzyme A dehydrogenase): Gcdh<tm1Dmk>/Gcdh<tm1Dmk> PMID:11854167
- Slc52a3 (solute carrier protein family 52, member 3): Slc52a3<tm2a(KOMP)Wtsi>/Slc52a3<tm2a(KOMP)Wtsi> PMID:27272163
